Organism: Macaca mulatta
Source: Gene Ontology annotations
Aspect: molecular function
Evidence codes: IBA biological aspect of ancestor; IEA electronic annotation

Genes annotated directly (2):
- FAR2 (fatty acyl-CoA reductase 2): enables, IEA; IBA
- FAR1 (fatty acyl-CoA reductase 1): enables, IEA; IBA

GO term: alcohol-forming very long-chain fatty acyl-CoA reductase (NADP+) activity
Catalysis of the reaction: a very long-chain fatty acyl-CoA + 2 NADPH + 2 H+ = a very long-chain primary fatty alcohol + 2 NADP+ + CoA.
Identifier: GO:0080019
Synonyms: fatty acyl CoA reductase (alcohol-forming) activity; fatty acyl-CoA reductase (alcohol-forming) activity
Parent terms: is a oxidoreductase activity, acting on the aldehyde or oxo group of donors, NAD or NADP as acceptor
